cellulase activity
Aspergillus nidulans FGSC A4, Gene Ontology annotations

Catalysis of the endohydrolysis of (1->4)-beta-D-glucosidic linkages in cellulose, lichenin and cereal beta-D-glucans.

Identifier: GO:0008810
Parent terms: is a hydrolase activity, hydrolyzing O-glycosyl compounds
Aspect: molecular function
Evidence codes: EXP inferred from experiment; IBA biological aspect of ancestor; IDA direct assay; IEA electronic annotation

Genes annotated directly (6):
- ANIA_03860 (lytic polysaccharide monooxygenase auxiliary activity family 9 protein): enables, EXP PMID:35658600
- celB: enables, IDA PMID:16844780; IBA; IEA
- eglA: enables, IDA PMID:16844780; IEA
- eglB: enables, IDA PMID:16844780; IEA
- eglD (putative endoglucanase): enables, IDA PMID:16844780
- xgeA (putative endoglucanase): enables, IEA
